# ARFRP1

Organism: Homo sapiens
Source: miEAA, NPInter precursor

microRNAs (3):
hsa-mir-6838, hsa-mir-150, hsa-mir-107
